Gene list: phosphatidylinositol-3-phosphate binding (GO:0032266)
Species: Caenorhabditis elegans
Database: WormEnrichr library GO Molecular Function 2018
Set type: genes annotated to a Gene Ontology molecular function

Genes (12):
aka-1, atg-18, bbs-5, eea-1, epg-6, hgrs-1, lst-2, ppk-3, rabs-5, T01H3.2, wdfy-2, ZK632.12
